ZNF436 human tf ARCHS4 coexpression
Homo sapiens, Enrichr library ARCHS4 TFs Coexp

Set type: genes whose expression correlates most with the named gene across public RNA-seq samples
Resource: http://amp.pharm.mssm.edu/archs4

Genes (299):
FAM168A, SRGAP2C, TUBB2B, AMHR2, TRIB2, SEMA6D, KIDINS220, SLC1A3, NPAS3, DLG2, CLCN3, SERINC1, MAGED1, USP32P3, CALB2, GPC1, PDP1, CORO2B, CNN3, RNF180, SORBS2, SUN1, ETV1, LIFR, SOX6,
ISYNA1, RP11-392E22.5, IL11RA, AC024060.1, ITGB8, VN1R83P, PRSS53, HACD3, BACE1, ADAMTS3, BCHE, ADGRB3, UNC5C, DCTN1, PTPRD, RTL6, ZNF849P, NAXD, PLK2, DHX9P1, RP11-344E13.1, FRS2, DST, SYT11, USP11,
FBXL7, DYNC1H1, NRCAM, RBFOX2, MACROH2A2, DNER, NREP, YWHAQ, FBXO10, POMT1, GSTA4, VSTM2A, TOGARAM1, SEPTIN2, SNRPGP10, ANK2, SCRN1, TMEM47, KIF21A, DCTN2, ZBTB49, CTNND1, WDR48, RGS17, SHC3,
PJA2, NUDT3, PKIA, PDK3, SEPTIN11, BICD1, RP11-736N17.11, EFNB2, DMD, GNG2, ATXN7L3B, ZNF799, AKAP7, TRIM9, RHOBTB2, PNMA1, ZSCAN26, SERPINA5, ROBO1, MARCHF5, SRGAP2B, CCND2, TSPAN3, APBB2, EIF4A2P2,
QKI, FAM171B, AC004754.3, IGSF3, THSD7B, PTPRZ1, TIA1, GRIA3, PCDHB10, EXOC1, TRPV5, CDH2, BNIP3P5, PENK, RP11-17M15.2, PAM, KIF3C, CHST3, CKAP5, ARMCX3, SLF2, PITRM1, AP2B1, CHL1, DPYSL5,
MAGEL2, KIF1B, GAD1, TRIM2, CLEC18A, EIF4G2, NCAM1, IST1, SETBP1, MARCKS, CRMP1, ZKSCAN4, RP11-392E22.9, RSBN1, DCAF17, KLHDC8A, DPYSL2, HMGCS1, POLDIP3, C11orf87, PTGFRN, RP11-361M10.3, RFPL1, TMEM255A, SLC35F1,
RUFY3, CLEC18B, ERC1, KBTBD6, MMS19, GRIA1, FEZ1, DCLK2, NOVA1, MAP2K5, SCN9A, ANKRD50, PAK5, PPP1R9A, TANC2, ASB8, SEMA5A, BCL9, SAMD10, SPAG9, ZNF300, LRRTM2, MAP2, JAM2, PDGFRA,
PFN2, IMPACT, SEPTIN7, ZNF443, SPIRE1, DRAXIN, RP1-130H16.18, INHA, TNKS, FOXP2, KDM5B, TTC3, APC, MLLT11, MYOC, ACVR2A, PCDHGB7, OLFML2B, TCF4, DCHS1, PTN, SERPINF1, RFTN2, RP11-454P7.1, NETO2,
COL21A1, PTPRS, ZNF138, POU3F2, MAP1B, AKT3, KLC1, CTC-471J1.10, FXYD6, POU3F3, VAT1L, F8, ST8SIA2, GPRASP2, ZNF117, TUBA1A, BMPR2, TBCEL, LIMS2, NTRK3, POGZ, RP11-694I15.7, ABI2, MAGI1, ADAM9,
CBX5, REEP1, MATCAP1, AMOTL2, ATAT1, HSF2, RUSC2, KCNIP1, ARHGAP21, MAGED2, RHOJ, RP11-568G11.4, PIGCP1, BLCAP, BTNL2, MVB12B, TRO, CRIP2, TMEM35A, TLE2, MMAA, ZNF624, DBI, MAP4, DCLK1,
PLEKHG1, NDST3, TMEM200C, RPS4XP8, USP9YP14, CDK17, TET1P1, RUFY2, SORT1, ATP6V1A, MAGED4B, EPHA4, MRAS, ZNF704, ZFP3, MEGF10, SACS, SLC9A6, WSCD1, LRP12, MACF1, FNBP1L, ZPLD1, RTN3, NGRN,
PRXL2A, PALLD, CSRNP2, LAMA4, FZD3, RCAN2, ZNF460, SCARB2, ZNF532, SIPA1L1, NEXMIF, ZMYND11, PTPRG, FAM13C, TP53BP1, PJA1, HSDL1, SRR, AASDHPPT, NDFIP1, CCNB3, FAM168B, SPIN1, CLCNKA
